SLC4A1AP (Homo sapiens): relations recorded in MSigDB transcription factor motif sets

SLC4A1AP has its expression controlled by ETS1; ETS2; ZNF384.